Organism: Homo sapiens
Source: GeneSigDB
Tissue: Leukemia
Study organism: Human
Platform: Custom cDNA Array
Source paper: PMID 18032706, SuppTable31

Genes (404):
TESMIN DNAJA1 FZD2 DISP2 HOXA4 H2AC4 MX1 MFAP1 GFM1 ARHGEF9 EMILIN2 MIER3 TCL1B ADRB2 NUDT14 TIMD4 DHCR7 ANKS6 PSG11 ANXA2P3 IL21R YPEL5 PDE9A HEBP1 ADCYAP1R1
H2AC16 TMEM134 IFRD1 SNHG32 AMMECR1 SLC27A5 CCDC102A NCDN ZNF273 SPA17 TMEM53 VLDLR HBP1 FAM111B SLC66A3 LRIG3 SIN3B DLEU2 MAPKAPK5-AS1 TFRC ALDH2 DAZ2 TUBB2B GPATCH2L TMEM143
TCF7 CHGB TTTY3 FLNA FJX1 OARD1 CEBPE FHOD3 RBKS FKBP1B EIF4EBP1 LTC4S CADPS RCE1 GSTZ1 APOBEC3B PGGT1B HESX1 SLC7A11 GALNT16 CPNE5 ZNF425 PTPRH DUSP16 IL4I1
RFX3 DHX37 SUB1 POLR1G IL17RC ASCL1 BCCIP LSS PHF23 IL3RA TBC1D21 SNAPC4 C9orf43 FADS1 HOMER3 CCNB1IP1 CBX7 DBN1 GKAP1 INHBE FAM41C RCBTB2 TTC32 ZBTB9 ASGR1
OR2A25 CHPT1 COL9A3 PLXND1 DHX57 ZNF70 MIGA2 DNAH7 EME2 POLR3H LCORL GAA RAB37 MT1F CCT2 IFITM1 NECTIN1 RALGPS1 DDIT4 RASD1 ODAD4 ST3GAL5 SPRN KLHL24 CYP24A1
ZNF438 CBFA2T3 SCARNA17 SYTL1 MON1A B3GALT4 U2AF2 MYBBP1A SPTBN4 IL1RN OPTN OR10H3 CD99L2 RIMS3 OR51D1 MRPS17 PLCXD3 C9orf50 FXR2 SERAC1 TST CTSH ANKRD44 KRT35 SLC67A1
SHANK1 LMCD1 GUCA2B GABARAPL3 RBM19 SLC39A9 MND1 NMRK1 OSGEPL1 ATRNL1 SH2D5 SPRY3 WIPI1 UTP20 DUSP22 TCP11L1 ANKRA2 LRATD2 EIF2AK2 DNTTIP2 CARF UTP15 ANK3 AGO4 CEBPZ
SEMA4C GNAZ TMEM74B CSRP2 SEL1L TOE1 MS4A1 TMEM87B BOC CALCOCO2 CMTM4 BACC1 AKT2 SLC52A1 GYPC STC2 SAFB2 ATP9A NOTCH2 SLC22A11 PPM1M ATAD3B TEX10 TLR10 APOC1
BLVRB HSP90AA1 DDIT3 TDRKH TPST1 TIFA SLC52A3 OPLAH UTP14A GDAP1 NUP62CL SLC43A1 EFHB MYL5 CDKN1B SERPIND1 MT2A ATF3 CCDC86 THAP9 APBA2 SERPINE1 GEMIN5 JAKMIP1 ZNF682
APOC2 ZNF25 COPG2 ITGAM SAFB FBXO15 CD55 MOBP COPZ2 SLC25A35 CHD1 HSPA1A TEKT2 HACE1 PAOX ZBTB20 WFS1 RASA2 ETHE1 TMEM154 ATP6V0A1 PLGRKT ACAT2 DENND4C FOXA1
MRPS31 SDHAF4 ZFAND1 NT5M SHH ZC3H6 HSD17B8 GAB1 RPS6KA2 KMO PHACTR1 TRAPPC6A HSPA8 CD48 RECK FADS2 MOCOS PLEK CAB39L LYPLA2 ATP2A3 TSC22D3 LMO2 RRS1 QPRT
TPK1 RDM1 SAA2 NPC2 PDE6B ATP6V1E2 APOLD1 SLC38A2 ACTN1 ELOA KLF2 GAS5 FAS ZNF121 SPATA12 GSDME PTPDC1 CORO2A C8orf44 CACNA2D4 PRXL2A TCEA2 SPACA1 TRIB3 CYSLTR1
DNAI2 MPST MAT2A CDSN LRRC23 WNK4 TRAPPC6B CCNG1 SMCO4 CTH TLR3 TOMM40 RYK CD44 GLCE NELL1 PNOC DLC1 IL6 ST3GAL6 EMP1 ZFP90 GDAP1L1 POLR2F C5
PRODH ZNF254 LETMD1 SLC45A3 ZNF277 FMO1 SLC22A15 GPR39 TLR1 TXNIP BAMBI STS STMN4 GRK1 REEP2 PICK1 HHAT FOXD4 NHLH2 NOL11 METRN ASH1L PFN4 TNFAIP2 PCBP4
RELB SYT9 MDH1B IL7R RGMA PRMT2IP SYNCRIP FBXL14 SPI1 TATDN3 APOA5 CLYBL NINJ1 SFXN3 ISG20 FBXL16 TBX19 CA5A TMEM252 ADA TIGD7 VWF EDA GAS2L2 CENPH
CHI3L2 MGLL SPINK2 RSPH14 ADSS1 RGS1 TENT4B CD177 TM6SF1 HIGD1B FAM3B APC2 MFAP3 IGBP1 PCK2 NFIL3 NPTX1 WARS1 CCNB3 ZNF37A LUC7L CTNNBIP1 RAB33A NRL KCNT1
FSTL3 TDG ERF SLC39A11

Signature: Leukemia_Ruiz-Vela08_468genes
Table S3 List of genes modulated by enforced MCL1 expression in B-NHL cells Unsupervised analysis of the genes showed 468 human genes differentially expressed in both (RAMOS RA-1 and Z-138) cell types by MCL1 over-expression using a Log2 Cy-5/ Cy-3 cut-off= 0.5.
